Transcription factor: NFATC2 (nuclear factor of activated T cells 2)
Species: Homo sapiens
Database: ChEA3 tissue library, pancreas
Content: genes co-expressed with the factor in samples of this tissue

Co-expressed genes (300):
TBX21, IKZF1, GIMAP7, CYTIP, ARHGAP25, SASH3, NKG7, GIMAP4, AL078584.1, CD52, LCP2, STK10, CX3CR1, GVINP1, GIMAP6, TAGAP, PIK3CG, GNLY, CD48, DOCK2, TRAT1, APBB1IP, GIMAP5, EVI2B, GZMH,
DOCK8, GAPT, FCRL6, ERG, RCSD1, TRAF3IP3, SNX20, PTPRCAP, HCLS1, ARHGEF6, AC013264.1, STK17B, GZMB, PPP1R16B, FGR, TMEM71, RASSF2, FCGR3A, IRF8, AIF1, STX11, GIMAP1, TIPE2, PIK3R5, C19orf38,
GZMA, SKAP1, THEMIS, C1orf115, SH2D1A, PRKCQ, IL16, SLA, PLEK, MNDA, TYROBP, FGFBP2, BCL11B, LCP1, GIMAP2, KLRB1, CCL14, FYB1, FNBP1, C1orf162, TRAC, IPCEF1, PRF1, BCL2, JAML,
CD2, ZEB2, LSP1, CD247, CST7, SP140, FAM78A, ABI3, PYHIN1, TRGC2, CALHM6, NCKAP1L, MYO1G, FAM107A, GIMAP8, STAP1, TASL, LY86, UBASH3A, WAS, GPR65, PTPN22, ZNF831, MATK, RIPOR2,
CEACAM21, FLI1, TNFSF8, TXK, GPR174, PRKCH, HCK, AQP9, MBNL3, CD244, SLAMF6, TRAK2, GNGT2, SMAP2, ICAM3, H4C13, GPSM3, GIT2, MEOX2, MEF2C, NHSL2, STK4, FASLG, IRF4, CD3E,
BCL2L2-PABPN1, IRF2, CLEC10A, PREX2, TFEC, ZNF366, AKNA, IRAG2, PRKCB, DTHD1, TNF, NCF2, CYRIA, BTLA, S100A8, RASSF3, GAB3, ARHGAP15, BTK, GYPC, FPR1, LILRA4, KLRC4-KLRK1, CTB-133G6.1, AC009950.1,
S100A9, IL2RB, ARHGDIB, BIN2, ANO2, NCF1B, TRGV7, GBP5, ZEB1, NFATC3, GMFG, LYN, XXBAC-BCX360G3.2, XXBAC-BPG554J19.2, MOB3A, ARHGAP9, ZNF75A, FABP4, CD5L, LRRK2, PHOSPHO1, GYPA, FLACC1, DOK2, NCF1,
KLRF1, SAMSN1, SIGLEC17P, CLIC2, TNMD, PTPRC, GYPB, SIGLEC9, C11orf21, CD53, PIP4K2A, BCL6B, CASP1, ARL11, DNASE1L3, ARHGAP31, TCL1A, WIPF1, EVI2A, LILRA1, S100A12, MYO1F, H3C11, H2AC8, PTPN6,
HBA2, CD300A, BANK1, CYBB, NCF4, EPB41, H2AC16, MBD2, RP11-849F2.7, NCR3, BCL2A1, C1DP5, P2RY10, YY1AP1, TRGC1, SCLT1, H1-3, CCDC69, RP11-206L10.8, SH2D3C, NRN1, SPTA1, SLAMF1, AC079325.6, HBA1,
MSX2P1, TRBC1, RASGRP4, FCGR3B, NCR1, NIN, CXCR2, MEFV, ADGRE1, CCL4, CD180, CEACAM3, PROK2, CXCR1, L3MBTL3, TBC1D31, SPI1, IKZF3, RP11-1094M14.8, RAB8A, CELF2, H2BC14, RUBCNL, SEPTIN6, LTA,
MORC3, MPEG1, ZCCHC7, KLF1, DISC1, PSTPIP1, CA1, BCL11A, SSH2, CD37, FAM13B, ADIPOR1, APOL3, CD160, IFIT1B, FCN1, CD86, LST1, PNRC1, CYFIP2, ANP32B, MYL4, H4C6, HNRNPA3P6, CD28,
IFNG, LRCH1, CLECL1, MYCT1, NME8, P2RY13, PALMD, CLEC4A, IL18RAP, ARAP2, THEMIS2, NFE2, AC005086.3, LAX1, CDYL, ARHGAP30, H2AC14, CD46P1, MIER1, RFTN1, TXLNB, SAMD3, RP11-75L1.2, LYL1, PIK3CD
